# ring dermoid of cornea

Organism: Homo sapiens
Source: Alliance of Genome Resources disease annotations
Evidence codes: IAGP association of genotype and phenotype

A corneal disease characterized by annular limbal dermoids with corneal and conjunctival extension that has material basis in heterozygous mutation in the PITX2 gene on chromosome 4q25.

Associated genes (1):
- PITX2 (paired like homeodomain 2): implicated, IAGP

Identifier: DOID:0111548
Synonyms: bilateral, annular limbal dermoids with corneal and conjunctival extension; RDC; ring dermoid syndrome
Parent terms: is a autosomal dominant disease; is a corneal disease; is a dermoid cyst; is a conjunctival disease
